Curated Gene Ontology annotations of one organism
Evidence codes: ISS sequence or structural similarity

mitochondrial inner membrane (cellular component, GO:0005743)
- MT-CYB (Cytochrome b): located in, ISS

Organism: Euroscaptor micrura
